# BIK

Organism: Homo sapiens
Source: Harmonizome dataset Pathway Commons Protein-Protein Interactions
Set type: interacting protein
Association: protein-protein associations from low-throughput or high-throughput protein-protein interaction data
Measurement: association by data aggregation

BCL2-interacting killer (apoptosis-inducing). The protein encoded by this gene shares a critical BH3 domain with other death-promoting proteins, such as BID, BAK, BAD and BAX, that is required for its pro-apoptotic activity, and for interaction with anti-apoptotic members of the BCL2 family, and viral survival-promoting proteins. Since the activity of this protein is suppressed in the presence of survival-promoting proteins, it is suggested as a likely target for anti-apoptotic proteins. [provided by RefSeq, Sep 2011] (NCBI Entrez Gene Database, 638)

Genes (17):
- NR2F2 (nuclear receptor subfamily 2 group F member 2)
- UBC (ubiquitin C)
- CRKL (CRK like proto-oncogene, adaptor protein)
- BCL2 (BCL2 apoptosis regulator)
- BNC1 (basonuclin zinc finger protein 1)
- MCL1 (MCL1 apoptosis regulator, BCL2 family member)
- TANK (TRAF family member associated NFKB activator)
- BCL2L2-PABPN1 (BCL2L2-PABPN1 readthrough)
- FATE1 (fetal and adult testis expressed 1)
- RPS27A (ribosomal protein S27a)
- SOCS3 (suppressor of cytokine signaling 3)
- BCL2A1 (BCL2 related protein A1)
- BCL2L1 (BCL2 like 1)
- CREB3 (cAMP responsive element binding protein 3)
- APP (amyloid beta precursor protein)
- CSNK2A1 (casein kinase 2 alpha 1)
- RHBDL3 (rhomboid like 3)

Link: http://www.ncbi.nlm.nih.gov/gene/638
